anencephaly
Caenorhabditis elegans, Alliance of Genome Resources disease annotations

A congenital nervous system abnormality characterized by failure of the anterior neuropore to close resulting in partial or complete absence of the cranial vault accompanied by absence of overlying tissues, including the brain and cerebral hemispheres, skull and scalp.

Identifier: DOID:0060668
Synonyms: anencephalia; anencephalias; anencephalus; ANPH; aprosencephalies; Aprosencephaly
Parent terms: is a neural tube defect; is a congenital nervous system abnormality; is a Abnormalities, Severe Teratoid
Child terms with annotated genes: hydranencephaly (1)
Evidence codes: IEA electronic annotation

Associated genes (4):
- mks-5 (Protein fantom): implicated via orthology, IEA based on RPGRIP1L (Hsa)
- unc-82 (Protein kinase domain-containing protein): implicated via orthology, IEA based on NUAK2 (Hsa)
- mtrr-1 (Methionine synthase reductase): implicated via orthology, IEA based on MTRR (Hsa)
- efn-4 (Ephrin-4): implicated via orthology, IEA based on Efna5 (Mmu)

Further genes annotated to more specific terms (1):
C09D4.1
